positive regulation of DNA-binding transcription factor activity (GO:0051091)
Homo sapiens, miEAA, GO Annotations indirect mature

microRNAs (1358):
hsa-miR-516a-3p, hsa-miR-1298-5p, hsa-miR-383-3p, hsa-miR-4284, hsa-miR-548d-3p, hsa-miR-4261, hsa-miR-6739-5p, hsa-miR-6864-5p, hsa-miR-939-5p, hsa-miR-6814-5p, hsa-miR-6879-5p, hsa-miR-651-3p, hsa-miR-3680-3p, hsa-miR-7151-3p, hsa-miR-125a-3p, hsa-miR-378f, hsa-miR-93-3p, hsa-miR-548bb-3p, hsa-miR-548am-5p, hsa-miR-302e, hsa-miR-381-3p, hsa-miR-197-3p, hsa-miR-424-5p, hsa-let-7f-5p, hsa-miR-200b-3p,
hsa-miR-6769a-5p, hsa-miR-548t-5p, hsa-miR-101-3p, hsa-miR-7845-5p, hsa-miR-718, hsa-miR-6799-5p, hsa-miR-527, hsa-miR-139-5p, hsa-miR-3170, hsa-miR-324-5p, hsa-miR-4746-3p, hsa-miR-8064, hsa-miR-26b-5p, hsa-miR-2682-3p, hsa-miR-221-5p, hsa-miR-4777-3p, hsa-miR-203a-3p, hsa-miR-548ac, hsa-miR-7162-5p, hsa-miR-4310, hsa-miR-4291, hsa-miR-1237-5p, hsa-miR-4524b-3p, hsa-miR-6875-3p, hsa-miR-199a-5p,
hsa-miR-6741-3p, hsa-miR-4308, hsa-miR-3678-3p, hsa-miR-3148, hsa-miR-3612, hsa-miR-152-3p, hsa-miR-1307-3p, hsa-miR-3606-3p, hsa-miR-9-5p, hsa-miR-30a-5p, hsa-miR-106a-5p, hsa-miR-3191-3p, hsa-miR-4279, hsa-miR-1827, hsa-miR-2114-5p, hsa-miR-6515-3p, hsa-miR-3609, hsa-miR-5004-5p, hsa-miR-4742-3p, hsa-miR-3124-3p, hsa-miR-106b-5p, hsa-miR-5586-3p, hsa-miR-6738-3p, hsa-miR-4502, hsa-miR-6817-3p,
hsa-miR-5006-3p, hsa-miR-6856-5p, hsa-miR-5692a, hsa-miR-1294, hsa-miR-424-3p, hsa-miR-30e-3p, hsa-miR-8060, hsa-miR-6800-5p, hsa-miR-192-5p, hsa-miR-4714-5p, hsa-miR-181b-3p, hsa-miR-4251, hsa-miR-6885-3p, hsa-miR-4513, hsa-miR-1229-5p, hsa-miR-496, hsa-miR-6727-3p, hsa-miR-520d-3p, hsa-miR-6832-5p, hsa-miR-6784-3p, hsa-miR-3689e, hsa-miR-4639-5p, hsa-miR-3126-3p, hsa-miR-760, hsa-miR-8062,
hsa-miR-6755-5p, hsa-miR-6763-5p, hsa-miR-124-3p, hsa-miR-423-5p, hsa-miR-372-3p, hsa-miR-6769b-3p, hsa-miR-490-5p, hsa-miR-4469, hsa-miR-6822-5p, hsa-miR-4703-3p, hsa-miR-6894-5p, hsa-miR-7152-3p, hsa-miR-10a-5p, hsa-miR-188-5p, hsa-miR-6826-3p, hsa-miR-5695, hsa-miR-412-3p, hsa-miR-6080, hsa-miR-937-5p, hsa-miR-3978, hsa-miR-8089, hsa-miR-4635, hsa-miR-6805-5p, hsa-miR-671-5p, hsa-miR-328-3p,
hsa-miR-3940-3p, hsa-miR-4653-3p, hsa-miR-4510, hsa-miR-3667-5p, hsa-miR-4667-3p, hsa-miR-619-5p, hsa-miR-3160-5p, hsa-miR-6858-3p, hsa-miR-223-3p, hsa-miR-4665-5p, hsa-miR-934, hsa-miR-6839-3p, hsa-miR-625-3p, hsa-let-7a-2-3p, hsa-miR-6165, hsa-miR-8075, hsa-miR-519c-3p, hsa-miR-17-5p, hsa-miR-519b-3p, hsa-miR-1276, hsa-miR-648, hsa-miR-548ae-3p, hsa-miR-3153, hsa-miR-6857-3p, hsa-miR-320b,
hsa-miR-6128, hsa-miR-548c-5p, hsa-miR-6833-5p, hsa-miR-1275, hsa-miR-2276-5p, hsa-miR-185-5p, hsa-miR-3119, hsa-miR-3667-3p, hsa-miR-370-5p, hsa-miR-548e-5p, hsa-miR-4290, hsa-miR-504-5p, hsa-miR-3686, hsa-miR-1470, hsa-miR-548bb-5p, hsa-miR-6887-5p, hsa-miR-2467-5p, hsa-miR-2113, hsa-miR-181b-5p, hsa-miR-1908-5p, hsa-miR-3922-5p, hsa-miR-4529-3p, hsa-miR-6808-5p, hsa-miR-625-5p, hsa-miR-323a-5p,
hsa-miR-330-5p, hsa-miR-365a-3p, hsa-miR-141-3p, hsa-miR-6760-5p, hsa-miR-5008-3p, hsa-miR-3185, hsa-miR-4786-5p, hsa-miR-7154-5p, hsa-miR-6756-5p, hsa-miR-6083, hsa-miR-548a-3p, hsa-miR-133b, hsa-miR-579-3p, hsa-miR-6870-5p, hsa-miR-4505, hsa-miR-3679-3p, hsa-miR-4478, hsa-miR-371a-5p, hsa-miR-4778-5p, hsa-miR-1233-3p, hsa-miR-5010-3p, hsa-miR-4441, hsa-miR-574-3p, hsa-miR-1910-3p, hsa-miR-4747-5p,
hsa-miR-3156-5p, hsa-miR-4476, hsa-miR-379-3p, hsa-miR-4313, hsa-miR-4434, hsa-miR-4745-5p, hsa-miR-4645-3p, hsa-miR-6783-5p, hsa-miR-4443, hsa-miR-9500, hsa-miR-4802-3p, hsa-miR-6825-5p, hsa-miR-4537, hsa-miR-5011-5p, hsa-miR-874-3p, hsa-miR-4435, hsa-miR-6758-5p, hsa-miR-7515, hsa-miR-6809-3p, hsa-miR-6835-5p, hsa-miR-146b-5p, hsa-miR-548s, hsa-miR-200c-5p, hsa-miR-378b, hsa-miR-23b-3p,
hsa-miR-4312, hsa-miR-3660, hsa-miR-1224-3p, hsa-miR-34b-5p, hsa-miR-378c, hsa-miR-575, hsa-miR-367-5p, hsa-miR-378j, hsa-miR-875-3p, hsa-miR-340-3p, hsa-miR-627-3p, hsa-miR-548f-3p, hsa-miR-18b-5p, hsa-miR-6758-3p, hsa-miR-4256, hsa-miR-580-5p, hsa-miR-4652-3p, hsa-miR-6834-5p, hsa-miR-6746-5p, hsa-miR-4295, hsa-miR-511-5p, hsa-miR-1205, hsa-miR-6737-5p, hsa-miR-644a, hsa-miR-1295b-3p,
hsa-miR-5582-3p, hsa-miR-7111-3p, hsa-miR-676-5p, hsa-miR-628-5p, hsa-miR-544a, hsa-miR-5589-5p, hsa-miR-16-1-3p, hsa-miR-708-5p, hsa-miR-199a-3p, hsa-miR-92a-3p, hsa-miR-548g-5p, hsa-miR-452-5p, hsa-miR-7856-5p, hsa-miR-587, hsa-miR-4715-3p, hsa-miR-7160-5p, hsa-miR-190b-5p, hsa-miR-3147, hsa-miR-3064-3p, hsa-miR-21-5p, hsa-miR-4758-5p, hsa-miR-216a-5p, hsa-miR-520b-3p, hsa-miR-4686, hsa-miR-3919,
hsa-miR-3149, hsa-miR-149-3p, hsa-miR-507, hsa-miR-3681-3p, hsa-miR-4329, hsa-let-7g-3p, hsa-miR-455-3p, hsa-miR-889-3p, hsa-miR-3658, hsa-miR-202-3p, hsa-miR-20a-3p, hsa-miR-6866-3p, hsa-miR-3150b-5p, hsa-miR-196b-5p, hsa-miR-1290, hsa-miR-3188, hsa-miR-642a-5p, hsa-miR-1915-3p, hsa-miR-875-5p, hsa-miR-7106-5p, hsa-miR-6874-5p, hsa-miR-8065, hsa-miR-3914, hsa-miR-138-5p, hsa-miR-133a-3p,
hsa-miR-4282, hsa-miR-548ap-3p, hsa-miR-373-3p, hsa-miR-218-2-3p, hsa-miR-4668-5p, hsa-miR-548as-5p, hsa-miR-6803-5p, hsa-miR-6509-5p, hsa-miR-5197-3p, hsa-miR-3177-5p, hsa-miR-6134, hsa-miR-6757-3p, hsa-miR-122-3p, hsa-miR-5583-3p, hsa-miR-95-5p, hsa-miR-15b-5p, hsa-miR-4269, hsa-miR-1270, hsa-miR-6127, hsa-miR-1257, hsa-miR-6789-3p, hsa-miR-1247-3p, hsa-miR-3975, hsa-miR-4657, hsa-miR-29c-3p,
hsa-miR-6867-3p, hsa-miR-3922-3p, hsa-miR-4685-3p, hsa-miR-183-3p, hsa-miR-5680, hsa-miR-296-3p, hsa-miR-129-2-3p, hsa-miR-5692c, hsa-miR-144-3p, hsa-miR-183-5p, hsa-miR-4785, hsa-miR-4684-5p, hsa-miR-370-3p, hsa-miR-146a-5p, hsa-miR-5189-3p, hsa-miR-2277-3p, hsa-miR-380-3p, hsa-miR-6511a-5p, hsa-miR-4691-5p, hsa-miR-4723-5p, hsa-miR-652-3p, hsa-miR-298, hsa-miR-8053, hsa-miR-153-3p, hsa-miR-4428,
hsa-miR-7107-5p, hsa-let-7g-5p, hsa-miR-593-5p, hsa-miR-1288-5p, hsa-miR-6771-5p, hsa-miR-3929, hsa-miR-4484, hsa-miR-520e-3p, hsa-miR-216a-3p, hsa-miR-521, hsa-miR-493-3p, hsa-miR-182-5p, hsa-miR-5010-5p, hsa-miR-4696, hsa-miR-141-5p, hsa-miR-126-3p, hsa-miR-759, hsa-miR-93-5p, hsa-miR-4254, hsa-miR-655-3p, hsa-miR-4725-3p, hsa-miR-34c-5p, hsa-miR-1287-5p, hsa-miR-510-5p, hsa-miR-548aq-5p,
hsa-miR-2681-5p, hsa-miR-6813-5p, hsa-miR-6768-5p, hsa-miR-6856-3p, hsa-miR-4757-3p, hsa-miR-548e-3p, hsa-miR-33a-5p, hsa-miR-617, hsa-miR-6828-3p, hsa-miR-4268, hsa-miR-4263, hsa-miR-6750-5p, hsa-miR-378d, hsa-miR-19a-5p, hsa-miR-4765, hsa-miR-670-5p, hsa-miR-1267, hsa-miR-6503-5p, hsa-miR-7158-5p, hsa-miR-6730-5p, hsa-miR-4769-3p, hsa-miR-301b-3p, hsa-miR-6133, hsa-miR-6775-5p, hsa-miR-4680-5p,
hsa-miR-1914-5p, hsa-miR-4704-5p, hsa-miR-17-3p, hsa-miR-4271, hsa-miR-34a-3p, hsa-miR-892b, hsa-miR-4477a, hsa-miR-3668, hsa-miR-633, hsa-miR-3135b, hsa-miR-6129, hsa-miR-145-5p, hsa-miR-6824-3p, hsa-miR-6845-3p, hsa-miR-449a, hsa-miR-3692-5p, hsa-miR-6816-5p, hsa-let-7d-5p, hsa-miR-6869-5p, hsa-miR-6085, hsa-miR-155-3p, hsa-let-7c-3p, hsa-miR-4433b-3p, hsa-miR-1252-5p, hsa-miR-6752-5p,
hsa-miR-4436b-3p, hsa-miR-6736-3p, hsa-miR-302b-3p, hsa-miR-4799-5p, hsa-miR-4768-5p, hsa-let-7i-3p, hsa-miR-4651, hsa-miR-296-5p, hsa-miR-8068, hsa-miR-935, hsa-miR-3163, hsa-miR-548aa, hsa-miR-4694-3p, hsa-miR-140-5p, hsa-miR-548l, hsa-miR-429, hsa-miR-5188, hsa-miR-7108-5p, hsa-miR-3663-3p, hsa-miR-1206, hsa-miR-4316, hsa-miR-548x-3p, hsa-miR-197-5p, hsa-miR-4731-5p, hsa-let-7e-5p,
hsa-miR-6745, hsa-miR-548y, hsa-miR-548au-5p, hsa-miR-6512-5p, hsa-miR-514a-3p, hsa-miR-187-3p, hsa-miR-3139, hsa-miR-1293, hsa-miR-607, hsa-miR-302a-3p, hsa-miR-6884-5p, hsa-miR-656-3p, hsa-miR-887-5p, hsa-miR-628-3p, hsa-miR-4433a-3p, hsa-miR-92a-1-5p, hsa-miR-301a-3p, hsa-miR-548m, hsa-miR-548ag, hsa-miR-342-3p, hsa-miR-6794-5p, hsa-miR-3662, hsa-miR-214-3p, hsa-miR-6855-3p, hsa-miR-4531,
hsa-miR-6511a-3p, hsa-miR-5683, hsa-miR-3134, hsa-miR-99a-5p, hsa-miR-2110, hsa-let-7c-5p, hsa-miR-6802-3p, hsa-miR-7-2-3p, hsa-miR-200a-3p, hsa-miR-143-5p, hsa-miR-6500-5p, hsa-miR-4644, hsa-miR-182-3p, hsa-miR-492, hsa-miR-1303, hsa-miR-597-5p, hsa-miR-548av-3p, hsa-miR-4303, hsa-miR-34a-5p, hsa-miR-20a-5p, hsa-miR-1976, hsa-miR-4632-5p, hsa-miR-4755-3p, hsa-miR-4491, hsa-miR-7157-5p,
hsa-miR-500a-5p, hsa-miR-15b-3p, hsa-miR-1324, hsa-miR-4278, hsa-miR-6819-3p, hsa-miR-331-5p, hsa-miR-3646, hsa-miR-6742-5p, hsa-miR-3616-5p, hsa-miR-491-5p, hsa-miR-650, hsa-miR-1-3p, hsa-miR-138-2-3p, hsa-miR-548i, hsa-miR-432-3p, hsa-miR-1250-3p, hsa-miR-519d-3p, hsa-miR-1304-5p, hsa-miR-5090, hsa-miR-181d-5p, hsa-miR-3121-5p, hsa-miR-550b-3p, hsa-miR-4539, hsa-miR-4750-3p, hsa-miR-6086,
hsa-miR-335-3p, hsa-miR-2053, hsa-miR-548o-5p, hsa-let-7i-5p, hsa-miR-548as-3p, hsa-miR-24-3p, hsa-miR-320c, hsa-miR-5003-3p, hsa-miR-30b-5p, hsa-miR-616-5p, hsa-miR-6810-3p, hsa-miR-6851-3p, hsa-miR-1184, hsa-miR-130a-3p, hsa-miR-4705, hsa-miR-4647, hsa-miR-892c-5p, hsa-miR-7155-5p, hsa-miR-6817-5p, hsa-miR-6081, hsa-miR-767-3p, hsa-miR-1252-3p, hsa-miR-4713-5p, hsa-miR-8073, hsa-miR-498-5p,
hsa-miR-3144-5p, hsa-miR-206, hsa-miR-548d-5p, hsa-miR-106a-3p, hsa-miR-3180, hsa-miR-8085, hsa-miR-1249-3p, hsa-miR-4292, hsa-miR-7850-5p, hsa-miR-4473, hsa-miR-6781-3p, hsa-miR-5698, hsa-miR-373-5p, hsa-miR-5582-5p, hsa-miR-451b, hsa-miR-193b-5p, hsa-miR-548f-5p, hsa-miR-4506, hsa-miR-3689a-3p, hsa-miR-6761-5p, hsa-miR-6754-3p, hsa-miR-659-3p, hsa-miR-106b-3p, hsa-miR-9-3p, hsa-miR-522-3p,
hsa-miR-3689a-5p, hsa-miR-600, hsa-miR-543, hsa-miR-3176, hsa-miR-374b-5p, hsa-miR-340-5p, hsa-miR-627-5p, hsa-miR-6864-3p, hsa-miR-4323, hsa-miR-3120-3p, hsa-miR-889-5p, hsa-miR-4691-3p, hsa-miR-4766-5p, hsa-miR-4793-5p, hsa-miR-545-5p, hsa-miR-940, hsa-miR-6877-3p, hsa-miR-518c-5p, hsa-miR-3692-3p, hsa-miR-5088-3p, hsa-miR-185-3p, hsa-miR-190a-3p, hsa-miR-6881-3p, hsa-miR-4659a-3p, hsa-miR-205-5p,
hsa-miR-6890-3p, hsa-miR-3161, hsa-miR-6801-3p, hsa-miR-6499-3p, hsa-miR-3187-3p, hsa-miR-532-3p, hsa-miR-5196-5p, hsa-miR-660-3p, hsa-miR-3157-3p, hsa-miR-1182, hsa-miR-421, hsa-miR-4306, hsa-miR-548x-5p, hsa-miR-29a-5p, hsa-miR-127-5p, hsa-miR-222-3p, hsa-miR-618, hsa-miR-6791-5p, hsa-miR-4474-3p, hsa-miR-1225-3p, hsa-miR-4710, hsa-miR-8057, hsa-miR-6796-3p, hsa-miR-548av-5p, hsa-miR-6743-5p,
hsa-miR-3125, hsa-miR-3689f, hsa-miR-515-5p, hsa-miR-7852-3p, hsa-miR-3144-3p, hsa-miR-4481, hsa-miR-1296-3p, hsa-miR-4328, hsa-miR-374a-5p, hsa-miR-548j-3p, hsa-miR-514b-3p, hsa-miR-4439, hsa-miR-4779, hsa-miR-4727-5p, hsa-miR-637, hsa-miR-148a-3p, hsa-miR-149-5p, hsa-miR-4525, hsa-miR-3120-5p, hsa-miR-192-3p, hsa-miR-7853-5p, hsa-miR-6865-3p, hsa-miR-1305, hsa-miR-4458, hsa-miR-3913-3p,
hsa-miR-516b-3p, hsa-miR-125a-5p, hsa-miR-1321, hsa-miR-6074, hsa-miR-16-5p, hsa-miR-3616-3p, hsa-miR-365b-5p, hsa-miR-622, hsa-miR-665, hsa-miR-92b-3p, hsa-miR-921, hsa-miR-4488, hsa-miR-98-5p, hsa-miR-4436b-5p, hsa-miR-5008-5p, hsa-miR-1277-5p, hsa-miR-30e-5p, hsa-miR-4514, hsa-miR-4526, hsa-miR-4438, hsa-miR-6880-5p, hsa-miR-887-3p, hsa-miR-539-5p, hsa-miR-552-3p, hsa-miR-5192,
hsa-miR-548h-3p, hsa-miR-5193, hsa-miR-548ai, hsa-miR-5093, hsa-miR-382-3p, hsa-miR-548aq-3p, hsa-miR-4662b, hsa-miR-2277-5p, hsa-miR-302d-3p, hsa-miR-548a-5p, hsa-miR-576-3p, hsa-miR-150-5p, hsa-miR-6760-3p, hsa-miR-1910-5p, hsa-miR-3689d, hsa-miR-301a-5p, hsa-miR-148b-3p, hsa-miR-3529-5p, hsa-miR-32-5p, hsa-miR-375-3p, hsa-miR-8063, hsa-miR-26b-3p, hsa-miR-603, hsa-miR-4768-3p, hsa-miR-588,
hsa-miR-1234-3p, hsa-miR-369-3p, hsa-miR-2117, hsa-miR-6872-3p, hsa-miR-584-5p, hsa-miR-504-3p, hsa-miR-3689b-3p, hsa-miR-6731-5p, hsa-miR-8485, hsa-miR-3690, hsa-miR-4527, hsa-miR-7-5p, hsa-miR-1537-3p, hsa-miR-758-5p, hsa-miR-548aj-5p, hsa-miR-548az-5p, hsa-miR-422a, hsa-miR-5571-5p, hsa-miR-512-3p, hsa-miR-519d-5p, hsa-miR-4465, hsa-miR-378a-5p, hsa-miR-3202, hsa-miR-6851-5p, hsa-miR-5688,
hsa-miR-335-5p, hsa-miR-6717-5p, hsa-miR-8052, hsa-miR-411-5p, hsa-miR-30c-1-3p, hsa-miR-150-3p, hsa-miR-7161-5p, hsa-miR-4520-3p, hsa-miR-506-3p, hsa-miR-7113-3p, hsa-miR-526b-5p, hsa-miR-1273h-5p, hsa-miR-520g-3p, hsa-miR-664a-3p, hsa-miR-518a-5p, hsa-miR-376a-5p, hsa-miR-4778-3p, hsa-miR-744-5p, hsa-miR-6840-3p, hsa-miR-1284, hsa-miR-548u, hsa-miR-3915, hsa-miR-450b-5p, hsa-miR-22-3p, hsa-miR-885-5p,
hsa-miR-6726-3p, hsa-miR-6784-5p, hsa-miR-5588-3p, hsa-miR-4524a-3p, hsa-miR-3688-5p, hsa-miR-3194-5p, hsa-miR-223-5p, hsa-miR-211-5p, hsa-miR-136-5p, hsa-miR-7977, hsa-miR-6859-5p, hsa-miR-567, hsa-miR-513a-3p, hsa-miR-4287, hsa-miR-20b-3p, hsa-miR-675-3p, hsa-miR-548az-3p, hsa-miR-7843-3p, hsa-miR-30b-3p, hsa-miR-198, hsa-miR-4667-5p, hsa-miR-548w, hsa-miR-5684, hsa-miR-7849-3p, hsa-miR-450a-1-3p,
hsa-miR-3916, hsa-miR-7847-3p, hsa-miR-548ar-5p, hsa-miR-652-5p, hsa-miR-4711-3p, hsa-miR-4735-5p, hsa-miR-6124, hsa-miR-3924, hsa-miR-4775, hsa-miR-4666a-5p, hsa-miR-5696, hsa-miR-1299, hsa-miR-217-5p, hsa-miR-562, hsa-miR-3182, hsa-miR-6842-3p, hsa-miR-6873-5p, hsa-miR-656-5p, hsa-miR-328-5p, hsa-miR-378a-3p, hsa-miR-377-5p, hsa-miR-494-5p, hsa-miR-8054, hsa-miR-107, hsa-miR-548ap-5p,
hsa-miR-7111-5p, hsa-miR-302a-5p, hsa-miR-548g-3p, hsa-miR-4420, hsa-miR-1304-3p, hsa-miR-4664-5p, hsa-miR-629-5p, hsa-miR-6747-3p, hsa-miR-6769b-5p, hsa-miR-6504-3p, hsa-miR-4782-5p, hsa-miR-19a-3p, hsa-miR-128-3p, hsa-miR-6721-5p, hsa-miR-624-3p, hsa-miR-204-3p, hsa-miR-4504, hsa-miR-3126-5p, hsa-miR-135b-3p, hsa-miR-6873-3p, hsa-miR-6764-3p, hsa-miR-1249-5p, hsa-miR-8087, hsa-miR-3671, hsa-miR-6500-3p,
hsa-miR-200c-3p, hsa-miR-5697, hsa-miR-3074-5p, hsa-miR-654-5p, hsa-miR-4732-3p, hsa-miR-302c-3p, hsa-miR-6512-3p, hsa-miR-145-3p, hsa-miR-3179, hsa-miR-377-3p, hsa-miR-27a-5p, hsa-miR-503-3p, hsa-miR-6870-3p, hsa-miR-1253, hsa-miR-133a-5p, hsa-miR-3529-3p, hsa-miR-3666, hsa-miR-302d-5p, hsa-miR-6895-3p, hsa-miR-4474-5p, hsa-miR-3614-5p, hsa-miR-1343-5p, hsa-miR-3611, hsa-miR-615-3p, hsa-miR-548j-5p,
hsa-miR-18a-3p, hsa-miR-4689, hsa-miR-4519, hsa-miR-573, hsa-miR-3688-3p, hsa-miR-489-3p, hsa-miR-365a-5p, hsa-miR-6838-5p, hsa-miR-548ah-5p, hsa-miR-520f-5p, hsa-miR-5591-3p, hsa-miR-382-5p, hsa-miR-383-5p, hsa-miR-431-5p, hsa-miR-6833-3p, hsa-miR-3201, hsa-miR-216b-3p, hsa-miR-4482-3p, hsa-miR-6804-3p, hsa-miR-497-5p, hsa-miR-326, hsa-miR-21-3p, hsa-miR-6788-5p, hsa-miR-5692b, hsa-miR-32-3p,
hsa-miR-215-5p, hsa-miR-28-5p, hsa-miR-451a, hsa-miR-4633-3p, hsa-miR-570-5p, hsa-miR-548ar-3p, hsa-miR-4423-5p, hsa-miR-5186, hsa-miR-6862-3p, hsa-miR-6720-5p, hsa-miR-3190-5p, hsa-miR-4307, hsa-miR-27b-3p, hsa-miR-6883-3p, hsa-miR-6780a-5p, hsa-miR-495-3p, hsa-miR-27a-3p, hsa-miR-6785-5p, hsa-miR-331-3p, hsa-miR-765, hsa-miR-26a-2-3p, hsa-miR-3184-5p, hsa-miR-6886-3p, hsa-miR-96-5p, hsa-miR-20b-5p,
hsa-miR-6805-3p, hsa-miR-511-3p, hsa-miR-3191-5p, hsa-miR-320d, hsa-miR-4789-3p, hsa-miR-6875-5p, hsa-miR-3654, hsa-miR-943, hsa-miR-1229-3p, hsa-miR-3618, hsa-miR-7-1-3p, hsa-miR-502-5p, hsa-miR-135a-5p, hsa-miR-485-3p, hsa-miR-6819-5p, hsa-miR-5001-3p, hsa-miR-4735-3p, hsa-miR-3672, hsa-miR-590-3p, hsa-miR-524-5p, hsa-miR-4751, hsa-miR-4255, hsa-miR-6131, hsa-miR-1238-3p, hsa-miR-670-3p,
hsa-miR-5787, hsa-miR-4723-3p, hsa-miR-548ak, hsa-miR-620, hsa-miR-557, hsa-miR-569, hsa-miR-663a, hsa-miR-769-3p, hsa-miR-1297, hsa-miR-6779-3p, hsa-miR-3150a-5p, hsa-miR-586, hsa-miR-7154-3p, hsa-miR-6838-3p, hsa-miR-5693, hsa-miR-623, hsa-miR-128-2-5p, hsa-miR-4680-3p, hsa-miR-194-5p, hsa-miR-6780a-3p, hsa-miR-193b-3p, hsa-miR-576-5p, hsa-miR-153-5p, hsa-miR-449b-3p, hsa-miR-4472,
hsa-miR-103a-3p, hsa-miR-500a-3p, hsa-miR-2355-5p, hsa-miR-8070, hsa-miR-944, hsa-miR-483-5p, hsa-miR-6876-5p, hsa-miR-599, hsa-miR-1226-3p, hsa-miR-181a-5p, hsa-miR-29b-3p, hsa-miR-4692, hsa-miR-184, hsa-miR-378i, hsa-miR-664b-3p, hsa-miR-4257, hsa-miR-4716-3p, hsa-miR-129-1-3p, hsa-miR-6835-3p, hsa-miR-7110-3p, hsa-miR-519e-5p, hsa-miR-7844-5p, hsa-miR-6855-5p, hsa-miR-4738-3p, hsa-miR-485-5p,
hsa-miR-3180-3p, hsa-miR-1227-3p, hsa-miR-631, hsa-miR-3150a-3p, hsa-miR-4281, hsa-miR-6502-3p, hsa-miR-6842-5p, hsa-miR-378e, hsa-miR-5589-3p, hsa-miR-23a-3p, hsa-miR-876-3p, hsa-miR-454-3p, hsa-miR-29b-1-5p, hsa-miR-361-5p, hsa-miR-3158-5p, hsa-miR-6715b-5p, hsa-miR-645, hsa-miR-520d-5p, hsa-miR-519a-3p, hsa-miR-3190-3p, hsa-miR-4638-3p, hsa-miR-548n, hsa-miR-3160-3p, hsa-miR-6797-5p, hsa-miR-4728-5p,
hsa-miR-5089-5p, hsa-miR-942-5p, hsa-miR-1468-3p, hsa-miR-4700-5p, hsa-miR-542-3p, hsa-miR-181b-2-3p, hsa-miR-4422, hsa-miR-6073, hsa-miR-499b-5p, hsa-miR-3140-3p, hsa-miR-4495, hsa-miR-4483, hsa-miR-146a-3p, hsa-miR-6888-5p, hsa-miR-203a-5p, hsa-miR-8066, hsa-miR-4520-2-3p, hsa-miR-4795-3p, hsa-miR-1262, hsa-miR-494-3p, hsa-miR-5584-5p, hsa-miR-4688, hsa-miR-548z, hsa-miR-363-5p, hsa-miR-6735-5p,
hsa-miR-548aw, hsa-miR-6765-5p, hsa-miR-675-5p, hsa-miR-541-3p, hsa-miR-6810-5p, hsa-miR-3689c, hsa-miR-4791, hsa-miR-520c-3p, hsa-miR-6878-5p, hsa-miR-4659b-3p, hsa-miR-6737-3p, hsa-miR-5702, hsa-miR-4701-3p, hsa-miR-5703, hsa-miR-409-3p, hsa-miR-31-5p, hsa-miR-5586-5p, hsa-miR-6749-3p, hsa-miR-129-5p, hsa-miR-4755-5p, hsa-miR-135b-5p, hsa-miR-5580-5p, hsa-miR-486-5p, hsa-miR-378h, hsa-miR-4662a-5p,
hsa-miR-320e, hsa-miR-6764-5p, hsa-miR-4756-3p, hsa-miR-1224-5p, hsa-miR-6752-3p, hsa-miR-193a-5p, hsa-miR-559, hsa-miR-1251-3p, hsa-miR-4533, hsa-miR-4272, hsa-miR-6887-3p, hsa-miR-3152-3p, hsa-miR-6779-5p, hsa-miR-6503-3p, hsa-miR-19b-2-5p, hsa-miR-3154, hsa-miR-744-3p, hsa-miR-5092, hsa-miR-1183, hsa-miR-548am-3p, hsa-miR-4467, hsa-miR-6792-3p, hsa-miR-3606-5p, hsa-miR-200b-5p, hsa-miR-5691,
hsa-miR-505-3p, hsa-miR-548ad-3p, hsa-miR-299-5p, hsa-miR-361-3p, hsa-miR-2467-3p, hsa-miR-26a-5p, hsa-miR-7157-3p, hsa-let-7b-5p, hsa-miR-100-5p, hsa-miR-4452, hsa-miR-517-5p, hsa-miR-1236-3p, hsa-miR-433-3p, hsa-miR-4425, hsa-miR-4797-3p, hsa-miR-142-3p, hsa-miR-4698, hsa-miR-6876-3p, hsa-miR-130b-5p, hsa-miR-6787-5p, hsa-miR-3664-3p, hsa-miR-302b-5p, hsa-miR-552-5p, hsa-miR-3652, hsa-miR-506-5p,
hsa-miR-503-5p, hsa-miR-448, hsa-miR-8082, hsa-miR-6754-5p, hsa-miR-372-5p, hsa-miR-122b-3p, hsa-miR-877-3p, hsa-miR-7855-5p, hsa-miR-362-3p, hsa-miR-6511b-3p, hsa-miR-4753-3p, hsa-miR-186-5p, hsa-miR-6812-5p, hsa-miR-4697-5p, hsa-miR-10b-5p, hsa-miR-3908, hsa-miR-548ah-3p, hsa-miR-103a-2-5p, hsa-miR-4264, hsa-miR-484, hsa-miR-4640-3p, hsa-miR-365b-3p, hsa-miR-3199, hsa-miR-7109-3p, hsa-miR-3973,
hsa-miR-105-5p, hsa-miR-7843-5p, hsa-miR-3674, hsa-miR-320a-3p, hsa-miR-545-3p, hsa-miR-4496, hsa-miR-4534, hsa-miR-18a-5p, hsa-miR-92a-2-5p, hsa-miR-425-3p, hsa-miR-638, hsa-miR-548aj-3p, hsa-miR-548ae-5p, hsa-miR-3943, hsa-miR-224-3p, hsa-miR-6844, hsa-miR-3173-3p, hsa-miR-6885-5p, hsa-miR-30a-3p, hsa-miR-200a-5p, hsa-miR-629-3p, hsa-miR-766-3p, hsa-miR-137-3p, hsa-miR-6516-5p, hsa-miR-125b-5p,
hsa-miR-140-3p, hsa-miR-411-3p, hsa-miR-520h, hsa-miR-6071, hsa-miR-4717-3p, hsa-miR-4687-5p, hsa-miR-323a-3p, hsa-miR-6839-5p, hsa-miR-608, hsa-miR-6830-3p, hsa-miR-4429, hsa-miR-195-5p, hsa-miR-6501-5p, hsa-miR-4652-5p, hsa-miR-128-1-5p, hsa-miR-548b-5p, hsa-miR-6831-5p, hsa-miR-548k, hsa-miR-6130, hsa-miR-297, hsa-miR-4753-5p, hsa-miR-449b-5p, hsa-miR-454-5p, hsa-miR-654-3p, hsa-miR-6813-3p,
hsa-miR-660-5p, hsa-miR-19b-1-5p, hsa-miR-7106-3p, hsa-miR-6506-5p, hsa-miR-1256, hsa-miR-873-5p, hsa-miR-4530, hsa-miR-410-3p, hsa-miR-29a-3p, hsa-miR-455-5p, hsa-miR-218-5p, hsa-miR-6815-3p, hsa-miR-590-5p, hsa-miR-6733-5p, hsa-miR-181c-5p, hsa-miR-758-3p, hsa-miR-6884-3p, hsa-miR-423-3p, hsa-miR-4670-3p, hsa-miR-26a-1-3p, hsa-miR-3183, hsa-miR-766-5p, hsa-miR-6778-3p, hsa-miR-6747-5p, hsa-miR-4447,
hsa-miR-4490, hsa-miR-551b-5p, hsa-miR-4267, hsa-miR-3661, hsa-miR-4756-5p, hsa-miR-6781-5p, hsa-miR-4500, hsa-miR-371b-5p, hsa-miR-4704-3p, hsa-miR-3620-3p, hsa-miR-7976, hsa-miR-4463, hsa-miR-526b-3p, hsa-miR-4262, hsa-miR-6890-5p, hsa-miR-3196, hsa-miR-6079, hsa-miR-205-3p, hsa-miR-5706, hsa-miR-4637, hsa-miR-6883-5p, hsa-miR-6077, hsa-miR-193a-3p, hsa-miR-4511, hsa-miR-4426,
hsa-miR-561-5p, hsa-miR-4516, hsa-miR-513c-3p, hsa-miR-4722-3p, hsa-miR-4712-3p, hsa-miR-4772-3p, hsa-miR-6734-3p, hsa-miR-23b-5p, hsa-miR-483-3p, hsa-miR-6780b-5p, hsa-miR-152-5p, hsa-miR-518c-3p, hsa-miR-1228-3p, hsa-miR-6798-3p, hsa-miR-342-5p, hsa-miR-3132, hsa-miR-329-3p, hsa-miR-548p, hsa-miR-324-3p, hsa-miR-1279, hsa-miR-25-3p, hsa-miR-8055, hsa-miR-4330, hsa-miR-512-5p, hsa-miR-548ba,
hsa-miR-4302, hsa-miR-6735-3p, hsa-miR-34c-3p, hsa-miR-15a-5p, hsa-miR-135a-3p, hsa-miR-199b-5p, hsa-miR-6806-5p, hsa-miR-595, hsa-miR-1200, hsa-let-7a-5p, hsa-miR-4446-5p, hsa-miR-4722-5p, hsa-miR-548h-5p, hsa-miR-549a-3p, hsa-miR-374c-5p, hsa-miR-2052, hsa-miR-6509-3p, hsa-miR-122-5p, hsa-miR-126-5p, hsa-miR-5003-5p, hsa-miR-3928-3p, hsa-miR-3194-3p, hsa-miR-379-5p, hsa-miR-30d-5p, hsa-miR-6827-3p,
hsa-miR-6878-3p, hsa-miR-6748-5p, hsa-miR-3925-3p, hsa-miR-548ay-5p, hsa-miR-4536-5p, hsa-miR-19b-3p, hsa-miR-583, hsa-miR-3941, hsa-miR-122b-5p, hsa-miR-3175, hsa-miR-30c-5p, hsa-miR-626, hsa-miR-143-3p, hsa-miR-196a-5p, hsa-miR-1260b, hsa-miR-190a-5p, hsa-miR-8081, hsa-miR-6736-5p, hsa-miR-5585-3p, hsa-miR-597-3p, hsa-miR-4430, hsa-miR-574-5p, hsa-miR-555, hsa-miR-4676-5p, hsa-miR-548ab,
hsa-miR-130b-3p, hsa-miR-6732-5p, hsa-miR-6818-5p, hsa-miR-2278, hsa-miR-7109-5p, hsa-miR-6795-5p, hsa-miR-6732-3p, hsa-miR-186-3p, hsa-miR-4305, hsa-miR-6756-3p, hsa-miR-6793-3p, hsa-miR-425-5p, hsa-miR-6867-5p, hsa-miR-1179, hsa-miR-3613-3p, hsa-miR-6886-5p, hsa-miR-6892-3p, hsa-miR-548ad-5p, hsa-miR-3927-5p, hsa-miR-30c-2-3p, hsa-miR-520a-3p, hsa-miR-155-5p, hsa-miR-130a-5p, hsa-miR-548t-3p, hsa-miR-4695-5p,
hsa-miR-6807-5p, hsa-miR-33b-5p, hsa-miR-6826-5p, hsa-miR-4709-3p, hsa-miR-6859-3p, hsa-miR-891a-3p, hsa-miR-3927-3p, hsa-miR-4774-5p, hsa-miR-1178-5p, hsa-miR-4311, hsa-miR-6766-5p, hsa-miR-142-5p, hsa-miR-34b-3p, hsa-miR-4671-3p, hsa-miR-6891-5p, hsa-miR-4739, hsa-miR-3162-3p, hsa-miR-6759-3p, hsa-miR-204-5p, hsa-miR-3151-3p, hsa-miR-6893-5p, hsa-miR-6841-5p, hsa-miR-29b-2-5p, hsa-miR-7110-5p, hsa-miR-3136-5p,
hsa-miR-6832-3p, hsa-miR-432-5p, hsa-miR-1238-5p, hsa-miR-3689b-5p, hsa-miR-2115-5p, hsa-miR-221-3p, hsa-miR-4270, hsa-miR-6846-3p
